PARD6A (Homo sapiens): relations recorded in MSigDB transcription factor motif sets

PARD6A has its expression controlled by ATF1; ATF2; ATF3; CREB1; ESRRA; JUN; KLF12; LMO2; SP1; TCF3; ZEB1.